Organism: Homo sapiens
Source: Harmonizome dataset CCLE Cell Line Proteomics
Set type: cell line
Association: gene-cell line associations by differential expression of genes across cell lines
Measurement: protein expression by mass spectrometry

Genes (327):
C1GALT1, PRNP, IREB2, LMBRD1, CCNB1, HPRT1, DNAJC10, ASPM, QPCTL, CPEB4, ARHGAP1, CES1, ARPC5L, EPHX2, SOX5, MECP2, ATP5ME, TRIM14, BCL2L11, SMURF2, POLG, JPT1, DACH1, CAMK4, ITGB2,
NAA35, APLF, WDFY1, QSER1, RPL26, RHOBTB3, CKS1B, METTL14, SMG9, PML, RFC3, SNX18, IQCN, TRAPPC10, ANKRD44, AFF3, DIAPH1, RNF157, PDHA1, ATG4C, CCNB2, SH3BP5L, RAB6C, PPHLN1, CLN3,
MAP4, WWC2, EHF, TNIP2, PYCR3, EIF4B, KRAS, SKA3, RASA1, ZNF618, ALOX5, CIAO1, CD70, SRGAP1, IWS1, PANK4, TXLNG, EPC1, PSMA8, TNNC2, SUPV3L1, SCHIP1, LNX2, FAM3A, AAGAB,
TADA3, ICAM2, LIG1, EBF4, PGK1, VAC14, BORCS8, RPRD2, COX6C, ACSS2, MRPL40, PRKAG1, RTCB, PTDSS2, ACY1, IDH3A, GSPT1, FAS, POMT1, CSK, AIFM1, POLR1F, AGTRAP, KLC2, MARCKSL1,
CMTM6, CASC3, GSTA5, OS9, GPC1, DIDO1, DHX40, SDF4, C2orf76, RIMOC1, PTPN18, MAPK6, DDR2, RABL2B, CEP131, MPST, FER, BOD1, SRXN1, TIMMDC1, HSBP1, STIP1, SUB1, TCHH, OTUD6B,
MIEF1, METTL16, EBAG9, RANBP6, USF2, XRCC6, TMCO1, TAF2, RPS19, FAM177A1, PSMG1, GPBP1L1, CCDC32, MREG, NDUFB3, FKBP9, PVR, ATG7, DCTN4, ORC5, ELP6, ARIH1, NUP153, HSPE1, IRS2,
HERC2, SPTAN1, COMMD4, ACIN1, CEP112, LRRC47, LRCH2, SLC16A7, AUH, NEDD4, COX6A1, FAM219A, GCHFR, FHIP2A, CORO7, AKR1C3, FAM171A2, ACO1, NDUFA12, CEP20, ACOT11, DNAH3, EBNA1BP2, PPM1E, MLF1,
PI4KA, UBE2J2, OCRL, BCAR3, LIMA1, CHTF18, SLC3A2, CSNK2A2, SMC1A, GLUD1, TSFM, NADK, ADAR, AURKAIP1, ZC3H7A, KCTD20, MMS22L, DYSF, NAGK, NFKB2, MTNAP1, ZFP91, EXOSC3, POLR3C, CBLB,
PRDX3, RBPMS2, SCFD1, SRPRA, VGLL4, TCF7L2, POLR3K, GTF2H5, TBK1, KDM1B, DDX23, DMTN, URB1, ELF1, CSTA, CDA, NFKBIL1, CRABP1, RALY, NR5A1, CCT3, STC2, PAXBP1, NEK7, FUS,
ACO2, CNOT8, STAG2, COA6, GULP1, DPF2, PGK2, PAK1IP1, CRYAB, TNS4, ADK, MTX2, MTIF2, PTGS2, MVB12A, NEDD1, HBA1, SLC2A3, ZNF592, ATP6V1B1, MAP4K2, C1QBP, NPEPPS, PRKAR1A, ABHD12,
TOP2B, MID1, DYNC1H1, CAPN15, NT5DC3, PTPN1, POGLUT2, MED9, THSD4, ATP5F1A, KRT3, IGFN1, PUS1, LRRFIP1, EIF2AK3, NUP50, PSPC1, MRPL53, MGAT2, DEAF1, PPP1R12A, ARFGAP3, FRG1, SYP, PEBP1,
SDC1, PCK2, VPS53, LRRC8A, LUC7L, TRMT1, INPP1, WDR43, DOCK6, MUL1, EFTUD2, GDI2, SNRNP200, TARS2, MRPL2, GIPC1, MTCH2, CCT7, SAE1, DDX51, PTPN6, DDB2, CENPM, GRHPR, PGAP6,
URB2, GTF2E2, RPS26, AP1B1, INO80C, IVD, RPL4, PPCDC, HIBCH, NFU1, GLS, BTD, HLTF, MRPL24, PTPMT1, EML2, SMARCC2, LCMT1, LIMS1, MAP2K6, GABARAPL1, DOCK1, TRAPPC13, TOM1L2, PLD2,
RRAGB, CTTNBP2NL

Gene set: DAOY_CENTRAL_NERVOUS_SYSTEM
Medulloblastoma cell line (Cancer Cell Line Encyclopedia)
Link: https://depmap.org/portal/cell_line/DAOY_CENTRAL_NERVOUS_SYSTEM
